ZNF236 (zinc finger protein 236)
Homo sapiens, ChEA3 tissue library, lung

Content: genes co-expressed with the factor in samples of this tissue

Co-expressed genes (300):
SETD2, ATAD2B, KANSL1, ANKRD36, BIRC6, KDM5A, KMT2C, USP34, ZNF407, RP11-274B21.1, ATRX, CEP350, BPTF, ZBED6, PSMD10P1, SMG1, BRWD1, HELZ, LRRC37A4P, TAS2R18P, TUT4, SMG1P1, HERC1, VPS13C, KDM4C,
SMG1P5, RC3H1, RAB11FIP1P1, CPLANE1, SPDYE16, ZNF292, CHD9, VPS13A, SETX, RFX7, LRRC37A2, ATM, PHF3, LATS1, MDM4, ALMS1, PCM1, NFAT5, RAPGEF6, SMG1P2, MYCBP2, RP11-188C12.2, SPG11, ERCC6L2, BTAF1,
BDP1, BAZ2B, ZNF782, CHD6, XRN1, DMXL1, ASH1L, NSD1, SMG1P3, LCOR, TRPM7, MON2, SYNE2, ZNF460, HECTD4, JMJD1C, CHD2, KAT6B, CNTRL, TAS2R30, INO80D, VPS13B, BLTP1, NCOA2, RNF213,
MGA, TUT7, MAPK6P3, ZNF507, AP000769.1, NF1, MTR, ATF7IP, DDX18P5, PHC3, MED13, PDE7A, ANKHD1, PHIP, LNPEP, RP11-631M21.7, SMAD2, PCNX1, GCC2, PIKFYVE, RP11-1264N5.1, TNKS, CLASP1, MDN1, ARID2,
YTHDC2, GPR52, KMT2A, NIN, SYNRG, PTPN4, ATG2B, TYRO3P, MAP3K4, PRRC2C, SIMC1, NSD3, FAM13B, SMG1P4, BRD10, ZZEF1, TAS2R19, VCPIP1, DMTF1, TNRC6B, RP11-1023L17.1, KLF12, MSH3, PRDM2, ZFX,
HIVEP1, ZNF678, GPATCH2L, UTY, TET2, AKAP9, SOS1, NPIPB4, UHRF2, ATXN7, AC003989.4, SHPRH, UBN2, SCAF11, ZNF207, MLLT10, DOCK10, ANKRD36B, SMCHD1, NBPF19, CEP85L, CENPC, KRT18P31, ZFC3H1, DTX2P1,
NPIPB9, FBXW7, DNHD1, UBR1, ZNF800, PPP1R12A, ANKRD12, KMT2E, RP11-1070B7.3, RP11-98J23.1, TAS2R3, RP11-829H16.5, SF3A3P1, NBEAL1, RGPD8, LRBA, RALGAPA1P1, NBPF12, USP24, TULP4, UBR2, OFD1, SETD5, NKTR, MBD5,
DDX3P1, NCOR1, RPL3P6, ARID1B, RP11-619A10.1, BRAF, CEP290, DENND1B, RNF19A, AC018463.4, INVS, SPICE1, KDM6A, CLDN20, TAS2R46, BRWD3, RGPD5, TRAPPC10, DENND4A, AC092881.1, PBRM1, LRRC37B, RASA2, RIF1, PHF20L1,
ZNF510, SCAF8, ITSN2, EPB41, ARID4B, PCNT, ANKRD44, ZNF644, DPP8, PFN1P2, INPP4A, RBM12B, DMXL2, NANOGP5, SCAND3P1, DOP1A, ZNF81, LYST, CDK13, SPDYE5, PRSS48, SCAPER, SFMBT2, ZKSCAN8, TTC13,
RP11-274J7.3, EPC1, EID3, NR2C2, KCTD9P1, CH17-472G23.4, USF3, GGNBP2, TAS2R63P, TAS2R50, GPR22, TRAPPC8, FNBP4, NBEA, ZDBF2, NCOA3, CTD-2010I16.1, RP11-474L11.5, MKLN1, RP11-157K17.5, GJA6P, PDS5B, CYFIP2, CTD-2146O16.1, SP4,
TET1, GOLGB1, GPRIN3, MED13L, ABCA5, PRR14L, DICER1, EMSY, SFR1P1, NUTM2B, CEP192, ELK4, PATJ, HMBOX1, AC073109.2, ZNF451, FNIP1, NBPF22P, RP11-359B20.1, SUPT20H, MED12, UTRN, MALT1, FBXL4, RP5-1163L11.2,
ZMYM2, PTBP2, BMS1P1, CBLB, DIP2C-AS1, PARP8, CCNT2, TAS2R20, PPP1R9A, PDE4D, CLASP2, NIPBL, RP5-1049G16.4, ZNF33A, ZNF75BP, UBR3, ZNF708, MTRNR2L10, MTMR9, SP3, RICTOR, RNF169, ITGA4, POLR2J3, ANKRD26
